microRNA set: Hnrnpk
Species: Rattus norvegicus
Database: miEAA, miRTarBase mature

microRNAs (1):
rno-miR-450a-5p
